# zinc ion transport

Organism: Nakaseomyces glabratus CBS 138
Source: Gene Ontology annotations
Aspect: biological process
Evidence codes: IEA electronic annotation

The directed movement of zinc (Zn II) ions into, out of or within a cell, or between cells, by means of some agent such as a transporter or pore.

Genes annotated directly (1):
- CAGL0K05577g: acts upstream of or within, IEA

Further genes annotated to more specific terms (2):
CAGL0E01353g CAGL0M04301g

Identifier: GO:0006829
Synonyms: zinc II ion transport; zinc transport
Parent terms: is a transition metal ion transport
Child terms with annotated genes: zinc ion transmembrane transport (2)
